Organism: Gallus gallus
Source: Gene Ontology annotations
Aspect: molecular function
Evidence codes: IEA electronic annotation

Genes annotated directly (1):
- PARK7 (Parkinsonism associated deglycase): enables, IEA

GO term: L-dopa decarboxylase activator activity
Interacts with and increases L-dopa decarboxylase activity.
Identifier: GO:0036478
Synonyms: DDC activator activity
Parent terms: is a enzyme activator activity
